Organism: Homo sapiens
Source: Harmonizome dataset Pathway Commons Protein-Protein Interactions
Set type: interacting protein
Association: protein-protein associations from low-throughput or high-throughput protein-protein interaction data
Measurement: association by data aggregation

Genes (95):
ACTB, APEX1, APP, ARID1A, ARID2, BRCA1, BRD7, BTAF1, CABIN1, CHRAC1, CKAP5, CLOCK, CTBP1, CTCF, DDX39B, DNTTIP1, EHMT1, EHMT2, ESRRA, GTF2I, HDAC1, HDAC2, HMGB1, HMGB2, HMGB3,
HOXA1, HOXB1, HOXB6, HOXB7, HOXD9, HPF1, INO80E, MBD2, MDC1, MDM2, MEIS1, MEIS2, MIDEAS, MTA3, MTCL3, MYOD1, MYOG, NAV3, NFATC2, NFIA, NFIC, NGEF, NR2F1, NR2F2, NR2F6,
PARP2, PAX6, PBX1, PBX2, PBX3, PCNA, PDX1, POLE2, POU2F1, PPP6R3, PRDM16, RAD50, RAN, RFX3, S100A8, SAP130, SIN3B, SMARCB1, SMARCC2, SMARCE1, SP1, SP3, TCF3, TERF2, TERF2IP,
TFAP4, TFCP2, TFCP2L1, THYN1, TLX1, TOPBP1, TTF2, UBP1, UHRF2, USF2, VRK1, WIZ, YEATS2, ZBTB3, ZBTB7A, ZBTB7B, ZHX3, ZNF335, ZNF462, ZZZ3

Gene list: PKNOX1
PBX/knotted 1 homeobox 1.  (NCBI Entrez Gene Database, 5316)
Link: http://www.ncbi.nlm.nih.gov/gene/5316
